PMC10487929__F10
Homo sapiens, Harmonizome dataset PFOCR Pathway Figure Associations 2024

Network connectivity pathway map of ACE2’s downstream effects of simulated SARS-CoV-2 infection on predicted activity of the NISP (Pathway Figure Optical Character Recognition, )

Study: PMC10487929
Link: https://pfocr.wikipathways.org/figures/PMC10487929__F10.html
Set type: pathway
Association: protein-pathway associations extracted from figures in published literature
Measurement: association by literature curation

Genes (9):
ACE2, CCL2, CCL5, IFNG, IL1B, IL6, PTGS2, SNCA, TNF
